# ATP-dependent activity, acting on DNA

Organism: Candida dubliniensis CD36
Source: Gene Ontology annotations
Aspect: molecular function
Evidence codes: IEA electronic annotation

Catalytic activity that acts to modify DNA, driven by ATP hydrolysis.

Genes annotated directly: enables, IEA (4):
- CD36_46260 (RuvB family ATP-dependent DNA helicase pontin)
- DLH1 (recombinase)
- RVB2 (RuvB family ATP-dependent DNA helicase reptin)
- SMC6 (DNA repair protein)

Further genes annotated to more specific terms (37):
CD36_06840, CD36_19100, CD36_19340, CD36_22910, CD36_29420, CD36_30090, CD36_33570, CD36_40520, CD36_42680, CD36_54260, CD36_61980, CD36_81240, CD36_81680, CD36_82450, CD36_84980, CDC47, CDC54, DNA2, HMI1, ISW2, MCM6, MLH1, MLH3, MPH1, MSH2,
MSH3, MSH4, MSH6, PIF1, PMS1, RAD16, RAD3, RAD5, RAD54, RDH54, SPO11, SWR1

Identifier: GO:0008094
Synonyms: adenosinetriphosphatase (DNA-dependent); ATPase activity, acting on DNA; ATPase, acting on DNA; DNA dependent ATPase activity; DNA-dependent adenosinetriphosphatase activity; DNA-dependent ATPase activity
Parent terms: is a catalytic activity, acting on DNA; is a ATP-dependent activity
Child terms with annotated genes: DNA helicase activity (10); DNA topoisomerase type II (double strand cut, ATP-hydrolyzing) activity (1); DNA/RNA helicase activity (4); ATP-dependent protein-DNA unloader activity (2); ATP-dependent chromatin remodeler activity (17); ATP-dependent DNA damage sensor activity (9)
